Organism: Homo sapiens
Source: Rat Genome Database disease ontology annotations
Evidence codes: IAGP association of genotype and phenotype

Genes annotated directly (1):
- RDH8 (retinol dehydrogenase 8): IAGP from ClinVar; IAGP from OMIM; IAGP from ClinVar PMID:25741868

Disease: Stargardt disease 5
A stargardt disease that is characterized by onset of macular dystrophy in the fifth decade of life, with mildly reduced visual acuity and normal amplitudes on electroretinography and has material basis in homozygous mutation in the RDH8 gene on chromosome 19p13.
Identifier: DOID:0061240
Synonyms: STGD5
Parent terms: is a autosomal recessive disease; is a Stargardt disease
